Disease: congenital disorder of glycosylation, type IIbb
Species: Homo sapiens
Database: GenCC gene-disease validity submissions
Identifier: MONDO:0957820

Genes (1):
- COG3 (component of oligomeric golgi complex 3): limited (autosomal recessive, Ambry Genetics)
